manganese ion binding
Arabidopsis thaliana, Gene Ontology annotations

Binding to a manganese ion (Mn).

Identifier: GO:0030145
Synonyms: manganese binding; Mn binding
Parent terms: is a transition metal ion binding
Aspect: molecular function
Evidence codes: IBA biological aspect of ancestor; IDA direct assay; IEA electronic annotation

Genes annotated directly (15):
- AT4G24730 (manganese-dependent ADP-ribose/CDP-alcohol diphosphatase-like protein): enables, IBA
- PGP1 (phosphatidylglycerolphosphate synthase 1): enables, IDA PMID:11741606; IEA
- UAH (ureidoglycolate amidohydrolase): enables, IDA PMID:25020232
- LAP1 (Cytosol aminopeptidase family protein): enables, IDA PMID:25716890; IEA
- PGPS2 (phosphatidylglycerolphosphate synthase 2): enables, IDA PMID:11741606; IEA
- SLP1 (Calcineurin-like metallo-phosphoesterase superfamily protein): enables, IDA PMID:21976480
- iPGAM2 (Phosphoglycerate mutase, 2,3-bisphosphoglycerate-independent): enables, IEA; IBA
- DCP2 (decapping 2): enables, IDA PMID:18025047; IEA
- APP1 (aminopeptidase P1): enables, IDA PMID:11891249
- MSD1 (manganese superoxide dismutase 1): enables, IBA
- AT3G56350 (Iron/manganese superoxide dismutase family protein): enables, IBA
- SLP2: enables, IDA PMID:21976480
- TAP38 (thylakoid-associated phosphatase 38): enables, IDA PMID:25888588
- iPGAM1 (Phosphoglycerate mutase, 2,3-bisphosphoglycerate-independent): enables, IEA; IBA
- CLS (cardiolipin synthase): enables, IDA PMID:15811335

Genes annotated directly: enables, IEA (38):
- GLP7 (germin-like protein 7)
- AT1G18980 (RmlC-like cupins superfamily protein)
- AT1G74820 (RmlC-like cupins superfamily protein)
- AT3G04170 (RmlC-like cupins superfamily protein)
- AT3G05950 (RmlC-like cupins superfamily protein)
- LAP2 (Cytosol aminopeptidase family protein)
- AT4G29490 (Metallopeptidase M24 family protein)
- AT4G30910 (Cytosol aminopeptidase family protein)
- GLP9 (germin-like protein 9)
- AT5G26700 (RmlC-like cupins superfamily protein)
- GER3 (germin 3)
- AT5G39130 (RmlC-like cupins superfamily protein)
- AT3G10080 (RmlC-like cupins superfamily protein)
- MRE11 (DNA repair and meiosis protein (Mre11))
- GLP8 (germin-like protein 8)
- GL22 (germin-like protein subfamily 2 member 2 precursor)
- AT5G39120 (RmlC-like cupins superfamily protein)
- AT5G39180 (RmlC-like cupins superfamily protein)
- AT5G39160 (RmlC-like cupins superfamily protein)
- AT5G38910 (RmlC-like cupins superfamily protein)
- AT5G38940 (RmlC-like cupins superfamily protein)
- GLP4 (germin-like protein 4)
- AT5G61750 (RmlC-like cupins superfamily protein)
- AT3G04190 (RmlC-like cupins superfamily protein)
- AT5G39150 (RmlC-like cupins superfamily protein)
- GLP10 (germin-like protein 10)
- AT3G04180 (RmlC-like cupins superfamily protein)
- AT5G39110 (RmlC-like cupins superfamily protein)
- PSBY (photosystem II BY)
- AT3G04150 (RmlC-like cupins superfamily protein)
- GER2
- GLP6 (germin-like protein 6)
- AT5G38960 (RmlC-like cupins superfamily protein)
- AT3G04200 (RmlC-like cupins superfamily protein)
- GLP5 (germin-like protein 5)
- AT1G09300 (Metallopeptidase M24 family protein)
- GER1
- AT5G38930 (RmlC-like cupins superfamily protein)
